ZDHHC2 (Homo sapiens): relations recorded in curated interaction databases

ZDHHC2 interacts with LAMP2 (BioGRID) [PMID 34079125]; LAMP3 (BioGRID) [PMID 34079125]; MAFB (IntAct/BioGRID) [PMID 20211142]; MSX2 (IntAct/BioGRID) [PMID 20211142].